tRNA (guanosine(9)-N1)-methyltransferase activity
Danio rerio, Gene Ontology annotations

Catalysis of the reaction: guanosine9 in tRNA + S-adenosyl-L-methionine = H+ + N1-methylguanosine9 in tRNA + S-adenosyl-L-homocysteine.

Identifier: GO:0052905
Synonyms: tRNA (guanine(9)-N(1))-methyltransferase activity; tRNA (guanosine(9)-N(1))-methyltransferase activity; tRNA (guanosine(9)-N1-)-methyltransferase activity
Parent terms: is a tRNA (guanine) methyltransferase activity
Aspect: molecular function
Evidence codes: IEA electronic annotation; ISS sequence or structural similarity

Genes annotated directly (3):
- trmt10a (tRNA methyltransferase 10A): enables, IEA
- trmt10b (tRNA methyltransferase 10B): enables, IEA; ISS
- trmt10c (tRNA methyltransferase 10C, mitochondrial RNase P subunit): enables, IEA
